L-threonine biosynthetic process
Pseudomonas aeruginosa PAO1, Gene Ontology annotations

The chemical reactions and pathways resulting in the formation of L-threonine (2-amino-3-hydroxybutyric acid), a polar, uncharged, essential amino acid found in peptide linkage in proteins.

Identifier: GO:0009088
Synonyms: threonine anabolism; threonine biosynthesis; threonine formation; threonine synthesis
Parent terms: is a L-threonine metabolic process; is a aspartate family amino acid biosynthetic process
Aspect: biological process
Evidence codes: IBA biological aspect of ancestor; IDA direct assay; IEA electronic annotation; IMP mutant phenotype

Genes annotated directly (6):
- asd (aspartate-semialdehyde dehydrogenase): involved in, IEA
- hom (homoserine dehydrogenase): involved in, IDA PMID:10220164; IBA; IEA
- lysC (aspartokinase): involved in, IEA
- thrB (homoserine kinase): involved in, IDA PMID:10220164; IEA; IBA
- thrC (threonine synthase): involved in, IEA
- thrH (phosphoserine phosphatase): involved in, IMP PMID:10220164
